Organism: Homo sapiens
Source: Probes & Drugs

Targets (5):
- CYP2C19 (cytochrome P450 family 2 subfamily C member 19): biochemical pActivity 5.0
- CYP2D6 (cytochrome P450 family 2 subfamily D member 6 (gene/pseudogene)): biochemical pActivity 5.9
- MEN1 (menin 1): biochemical pActivity 4.85
- MAPT (microtubule associated protein tau): biochemical pActivity 5.6
- KMT2A (lysine methyltransferase 2A): biochemical pActivity 4.85

Compound: PD230378
